Organism: Gallus gallus
Source: Gene Ontology annotations
Aspect: biological process
Further genes annotated only to more specific terms: 515
Evidence codes: IEA electronic annotation

Genes annotated directly: involved in, IEA (12):
ADD1 BMP4 CD40 CYR61 FLT1 MUL1 NRG1 PIK3CD RREB1 RUNX1 RUNX3 TGFBR2

GO term: positive regulation of developmental process
Any process that activates or increases the rate or extent of development, the biological process whose specific outcome is the progression of an organism over time from an initial condition (e.g. a zygote, or a young adult) to a later condition (e.g. a multicellular animal or an aged adult).
Identifier: GO:0051094
Synonyms: up regulation of developmental process; up-regulation of developmental process; upregulation of developmental process
Parent terms: is a positive regulation of biological process; is a regulation of developmental process
Regulates: positively regulates developmental process
Child terms with annotated genes: positive regulation of mitochondrial fusion (4); positive regulation of embryonic development (9); positive regulation of cell differentiation (341); positive regulation of epidermis development (16); positive regulation of isotype switching (10); positive regulation of retinal cell programmed cell death (1); positive regulation of muscle organ development (10); positive regulation of developmental growth (57); positive regulation of hair follicle development (1); positive regulation of nervous system development (87); positive regulation of dendritic spine development (14); positive regulation of cartilage development (14); positive regulation of sclerotome development (1); positive regulation of biomineral tissue development (19); positive regulation of neuron projection regeneration (2); positive regulation of synapse maturation (4); positive regulation of mitochondrial fission (17); positive regulation of kidney development (5); positive regulation of animal organ morphogenesis (9); positive regulation of neuron projection arborization (2); positive regulation of dendrite development (6); positive regulation of muscle tissue development (10); positive regulation of stem cell population maintenance (6); positive regulation of embryonic skeletal joint development (1); positive regulation of retina development in camera-type eye (1); positive regulation of bone development (1); positive regulation of vasculature development (77); positive regulation of adipose tissue development (5); positive regulation of cardiac ventricle development (1); positive regulation of apoptotic process involved in development (1); positive regulation of morphogenesis of an epithelium (22); positive regulation of branching morphogenesis of a nerve (1); positive regulation of artery morphogenesis (1); positive regulation of gonad development (7); positive regulation of determination of dorsal identity (1); positive regulation of myotome development (1); positive regulation of blood microparticle formation (1); positive regulation of ovarian follicle development (1); positive regulation of lamellipodium morphogenesis (5); positive regulation of mesenchymal cell proliferation involved in ureter development (1); positive regulation of anterior head development (1)
